microRNA set: positive regulation of vasoconstriction (GO:0045907)
Species: Mus musculus
Database: miEAA, GO Annotations indirect mature

microRNAs (124):
mmu-miR-101a-3p, mmu-miR-222-3p, mmu-miR-3087-3p, mmu-miR-324-3p, mmu-miR-503-3p, mmu-miR-1971, mmu-miR-466o-5p, mmu-miR-669h-3p, mmu-miR-425-5p, mmu-miR-136-5p, mmu-miR-155-5p, mmu-let-7b-5p, mmu-miR-30a-5p, mmu-miR-129-2-3p, mmu-miR-467f, mmu-miR-669m-3p, mmu-miR-1251-5p, mmu-miR-466d-5p, mmu-miR-129-5p, mmu-miR-214-3p, mmu-miR-1981-5p, mmu-miR-466n-5p, mmu-miR-124-3p, mmu-miR-342-5p, mmu-miR-466b-3p,
mmu-miR-466j, mmu-miR-466n-3p, mmu-miR-5101, mmu-miR-26b-5p, mmu-miR-467g, mmu-miR-329-3p, mmu-miR-672-3p, mmu-miR-466f-3p, mmu-miR-1199-5p, mmu-miR-297b-3p, mmu-miR-3067-5p, mmu-miR-7b-5p, mmu-miR-741-3p, mmu-miR-362-5p, mmu-miR-669f-3p, mmu-miR-5125, mmu-miR-290a-5p, mmu-miR-144-3p, mmu-miR-669k-3p, mmu-miR-706, mmu-miR-3062-5p, mmu-miR-758-3p, mmu-miR-466i-3p, mmu-miR-466b-5p, mmu-miR-3102-3p,
mmu-miR-30c-5p, mmu-miR-3073a-3p, mmu-miR-466c-3p, mmu-miR-1b-5p, mmu-miR-466e-5p, mmu-miR-340-5p, mmu-miR-362-3p, mmu-miR-3473a, mmu-miR-882, mmu-miR-7212-3p, mmu-miR-3470a, mmu-miR-1187, mmu-miR-433-3p, mmu-miR-105, mmu-miR-182-5p, mmu-miR-466k, mmu-miR-448-3p, mmu-miR-466h-5p, mmu-miR-8118, mmu-miR-466m-3p, mmu-miR-206-3p, mmu-miR-5098, mmu-miR-185-5p, mmu-miR-203-3p, mmu-miR-29b-1-5p,
mmu-miR-709, mmu-miR-466a-3p, mmu-miR-223-3p, mmu-miR-466a-5p, mmu-miR-466i-5p, mmu-miR-466p-3p, mmu-miR-302a-3p, mmu-miR-466m-5p, mmu-miR-3064-5p, mmu-miR-302d-3p, mmu-miR-129-1-3p, mmu-miR-294-3p, mmu-miR-199a-3p, mmu-miR-466q, mmu-miR-3085-3p, mmu-miR-669m-5p, mmu-miR-15a-5p, mmu-miR-3110-5p, mmu-miR-134-5p, mmu-miR-878-5p, mmu-miR-669i, mmu-miR-24-3p, mmu-miR-31-5p, mmu-miR-301b-3p, mmu-miR-302b-3p,
mmu-miR-466e-3p, mmu-miR-669c-3p, mmu-miR-3088-3p, mmu-miR-297a-5p, mmu-miR-669j, mmu-miR-19b-3p, mmu-miR-703, mmu-miR-466l-5p, mmu-miR-149-5p, mmu-miR-5127, mmu-miR-292a-5p, mmu-miR-466d-3p, mmu-miR-16-1-3p, mmu-miR-466p-5p, mmu-miR-150-5p, mmu-miR-1a-3p, mmu-miR-291a-3p, mmu-miR-34b-5p, mmu-miR-295-3p, mmu-miR-466o-3p, mmu-miR-466l-3p, mmu-miR-466c-5p, mmu-miR-17-5p, mmu-miR-181a-5p
